Organism: Xenopus tropicalis
Source: Alliance of Genome Resources disease annotations
Evidence codes: IEA electronic annotation

Associated genes (114):
- il10ra (interleukin 10 receptor subunit alpha): marker via orthology, IEA based on Il10ra (Rno)
- il18r1 (interleukin 18 receptor 1, gene 1): marker via orthology, IEA based on Il18r1 (Rno)
- nefl (neurofilament light chain): marker via orthology, IEA based on Nefl (Rno)
- mapt (microtubule associated protein tau): implicated via orthology, IEA based on Mapt (Rno)
- c3 (complement C3): marker via orthology, IEA based on C3 (Rno)
- lta (lymphotoxin alpha): marker via orthology, IEA based on Lta (Rno)
- b2m (beta-2-microglobulin): marker via orthology, IEA based on B2M (Hsa)
- LOC116408899 (collagenase 3-like): marker via orthology, IEA based on Mmp7 (Rno)
- cd80 (CD80 molecule): implicated via orthology, IEA based on Cd80 (Rno)
- pdgfra (platelet derived growth factor receptor alpha): implicated via orthology, IEA based on Pdgfra (Rno)
- LOC100491968 (complement C3): marker via orthology, IEA based on C3 (Rno)
- anxa1.3 (annexin A1 gene 3): marker via orthology, IEA based on Anxa1 (Rno)
- cxcr3.2 (C-X-C motif chemokine receptor 3 gene 2): implicated via orthology, IEA based on Cxcr3 (Rno)
- cav3 (caveolin 3, gene 1): marker via orthology, IEA based on Cav3 (Rno)
- LOC116406665 (selection and upkeep of intraepithelial T-cells protein 2-like): implicated via orthology, IEA based on MOG (Hsa)
- mmp9.2 (matrix metallopeptidase 9 gene 2): marker via orthology, IEA based on Mmp9 (Rno)
- il16 (interleukin 16): implicated via orthology, IEA based on Il16 (Rno)
- dab2 (Dab, mitogen-responsive phosphoprotein, homolog 2): marker via orthology, IEA based on Dab2 (Rno)
- ncam1 (neural cell adhesion molecule 1): marker via orthology, IEA based on Ncam1 (Rno)
- pdgfb (platelet derived growth factor subunit B): implicated via orthology, IEA based on Pdgfb (Rno)
- LOC100496876 (selection and upkeep of intraepithelial T-cells protein 2): implicated via orthology, IEA based on MOG (Hsa), Mog (Rno) | marker via orthology, IEA based on Mog (Rno)
- ciita (class II, major histocompatibility complex, transactivator): implicated via orthology, IEA based on Ciita (Rno)
- hmgcr (3-hydroxy-3-methylglutaryl-CoA reductase): implicated via orthology, IEA based on Hmgcr (Rno)
- LOC100492134 (complement C3): marker via orthology, IEA based on C3 (Rno)
- c6.2 (complement C6, gene 2): implicated via orthology, IEA based on C6 (Rno)
- LOC108644855 (butyrophilin-like protein 2): marker via orthology, IEA based on Mog (Rno) | implicated via orthology, IEA based on MOG (Hsa), Mog (Rno)
- cpb2 (carboxypeptidase B2): marker via orthology, IEA based on Cpb2 (Rno)
- qki (QKI, KH domain containing, RNA binding): marker via orthology, IEA based on Qki (Rno)
- btnl8 (butyrophilin like 8): implicated via orthology, IEA based on MOG (Hsa)
- vcam1 (vascular cell adhesion molecule 1): implicated via orthology, IEA based on Vcam1 (Rno)
- tgfb2 (transforming growth factor beta 2): marker via orthology, IEA based on Tgfb2 (Rno)
- pdgfrb (platelet-derived growth factor receptor, beta polypeptide): implicated via orthology, IEA based on Pdgfrb (Rno)
- ctla4 (cytotoxic T-lymphocyte associated protein 4): implicated via orthology, IEA based on CTLA4 (Hsa)
- ntrk1 (neurotrophic receptor tyrosine kinase 1): marker via orthology, IEA based on Ntrk1 (Rno)
- casp8 (caspase 8): marker via orthology, IEA based on Casp8 (Rno)
- il10 (interleukin 10): implicated via orthology, IEA based on Il10 (Rno)
- cav3.2 (caveolin 3, gene 2): marker via orthology, IEA based on Cav3 (Rno)
- ccr2 (chemokine (C-C motif) receptor 2): marker via orthology, IEA based on Ccr2 (Rno), Ccr5 (Rno)
- shh (sonic hedgehog): marker via orthology, IEA based on Shh (Rno)
- bdnf (brain-derived neurotrophic factor): marker via orthology, IEA based on Bdnf (Rno)
- LOC100496169 (selection and upkeep of intraepithelial T-cells protein 6): implicated via orthology, IEA based on MOG (Hsa), Mog (Rno) | marker via orthology, IEA based on Mog (Rno)
- casp9 (caspase 9): marker via orthology, IEA based on Casp9 (Rno)
- casp10 (caspase 10): marker via orthology, IEA based on Casp8 (Rno)
- rangrf (RAN guanine nucleotide release factor): implicated via orthology, IEA based on Rangrf (Rno)
- mmp2 (matrix metallopeptidase 2): implicated via orthology, IEA based on Mmp2 (Rno)
- aif1l (allograft inflammatory factor 1-like): marker via orthology, IEA based on Aif1 (Rno)
- LOC101733331 (butyrophilin subfamily 3 member A2): implicated via orthology, IEA based on Mog (Rno)
- timp3 (TIMP metallopeptidase inhibitor 3): marker via orthology, IEA based on Timp3 (Rno)
- LOC100487834 (aquaporin-4): marker via orthology, IEA based on Aqp4 (Rno)
- sncb (synuclein beta): implicated via orthology, IEA based on Sncb (Rno)
- ccl5 (chemokine (C-C motif) ligand 5): marker via orthology, IEA based on Ccl5 (Rno)
- ghrl (ghrelin): implicated via orthology, IEA based on Ghrl (Rno)
- mhc2-dab (major histocompatibility complex, class II, DA beta): implicated via orthology, IEA based on HLA-DQB1 (Hsa), HLA-DRB1 (Hsa), RT1-Bb (Rno)
- LOC101734099 (complement C3): marker via orthology, IEA based on C3 (Rno)
- vegfa (vascular endothelial growth factor A): marker via orthology, IEA based on VEGFA (Hsa), Vegfa (Rno) | implicated via orthology, IEA based on Vegfa (Rno)
- LOC116406483 (butyrophilin subfamily 3 member A2-like): implicated via orthology, IEA based on MOG (Hsa)
- LOC116408033 (interferon omega-1-like): implicated via orthology, IEA based on Ifnb1 (Rno)
- LOC108646250 (complement C3): marker via orthology, IEA based on C3 (Rno)
- ccl4 (C-C motif chemokine ligand 4): marker via orthology, IEA based on Ccl3 (Rno)
- stat1 (signal transducer and activator of transcription 1): marker via orthology, IEA based on Stat4 (Rno)
- ikzf4 (IKAROS family zinc finger 4): implicated via orthology, IEA based on Ikzf4 (Mmu)
- ptn (pleiotrophin): marker via orthology, IEA based on Ptn (Rno)
- il18 (interleukin 18 gene 1): implicated via orthology, IEA based on Il18 (Rno)
- mag (myelin associated glycoprotein): marker via orthology, IEA based on Mag (Rno)
- mbp (myelin basic protein): implicated via orthology, IEA based on MBP (Hsa)
- rhoc (ras homolog family member C): marker via orthology, IEA based on Rhoa (Rno)
- fgf2 (fibroblast growth factor 2): marker via orthology, IEA based on Fgf2 (Rno)
- a2mb (alpha-2-macroglobulin B): implicated via orthology, IEA based on A2m (Rno)
- tnf (tumor necrosis factor): marker via orthology, IEA based on Tnf (Rno)
- LOC100492966 (A.superbus venom factor 1): marker via orthology, IEA based on C3 (Rno)
- il12b (interleukin 12B): marker via orthology, IEA based on Il12b (Rno)
- tbx21 (T-box 21): marker via orthology, IEA based on Tbx21 (Rno)
- gpx3 (glutathione peroxidase 3): marker via orthology, IEA based on Gpx3 (Rno)
- mdk (midkine): marker via orthology, IEA based on Mdk (Rno)
- entpd1 (ectonucleoside triphosphate diphosphohydrolase 1): marker via orthology, IEA based on Entpd1 (Rno)
- plp1 (proteolipid protein 1): implicated via orthology, IEA based on PLP1 (Hsa)
- srsf9 (serine/arginine-rich splicing factor 9): implicated via orthology, IEA based on SRSF9 (Hsa)
- LOC116408605 (interstitial collagenase-like): marker via orthology, IEA based on Mmp7 (Rno)
- LOC101732468 (hepatitis A virus cellular receptor 1 homolog): marker via orthology, IEA based on Havcr2 (Rno)
- ptgs1 (prostaglandin-endoperoxide synthase 1): marker via orthology, IEA based on Ptgs1 (Rno)
- akap12 (A-kinase anchoring protein 12): marker via orthology, IEA based on Akap12 (Rno)
- LOC100496716 (interleukin-18): implicated via orthology, IEA based on Il18 (Rno)
- LOC105946710 (C-C motif chemokine 4 homolog): marker via orthology, IEA based on Ccl3 (Rno)
- LOC100497914 (complement C3): marker via orthology, IEA based on C3 (Rno)
- jak3 (Janus kinase 3 (a protein tyrosine kinase, leukocyte)): implicated via orthology, IEA based on Jak3 (Rno)
- mhc2-daa (major histocompatibility complex, class II, DA alpha): implicated via orthology, IEA based on HLA-DRA (Hsa), RT1-Ba (Rno)
- tlr2 (toll like receptor 2): marker via orthology, IEA based on Tlr2 (Rno)
- ngf (nerve growth factor): marker via orthology, IEA based on Ngf (Rno)
- LOC116408897 (collagenase 3-like): marker via orthology, IEA based on Mmp7 (Rno)
- aqp4 (aquaporin 4): marker via orthology, IEA based on Aqp4 (Rno)
- LOC100497762 (complement C3): marker via orthology, IEA based on C3 (Rno)
- apoe (apolipoprotein E): marker via orthology, IEA based on Apoe (Rno)
- kdrl (kinase insert domain receptor like): implicated via orthology, IEA based on FLT1 (Hsa)
- mmp7 (matrix metallopeptidase 7): marker via orthology, IEA based on Mmp7 (Rno)
- casp3.2 (caspase 3, gene 2): marker via orthology, IEA based on Casp3 (Rno)
- il6 (interleukin 6): marker via orthology, IEA based on Il6 (Rno)
- itga4 (integrin subunit alpha 4): implicated via orthology, IEA based on Itga4 (Rno)
- faslg (Fas ligand): implicated via orthology, IEA based on FASLG (Hsa)
- LOC101731804 (collagenase 3-like): marker via orthology, IEA based on Mmp7 (Rno)
- c6 (complement C6, gene 1): implicated via orthology, IEA based on C6 (Rno)
- tgfb1 (transforming growth factor beta 1): marker via orthology, IEA based on Tgfb1 (Rno)
- LOC100485927 (toll-like receptor 2 type-2): marker via orthology, IEA based on Tlr2 (Rno)
- cnp (2',3'-cyclic nucleotide 3' phosphodiesterase): implicated via orthology, IEA based on Cnp (Rno)
- ptgs2 (prostaglandin-endoperoxide synthase 2): marker via orthology, IEA based on Ptgs2 (Rno)
- LOC116406856 (myelin-oligodendrocyte glycoprotein-like): implicated via orthology, IEA based on MOG (Hsa)
- anxa1 (annexin A1 gene 1): marker via orthology, IEA based on Anxa1 (Rno)
- cd86 (T-lymphocyte activation antigen CD86): marker via orthology, IEA based on Cd86 (Rno)
- ngfr (nerve growth factor receptor): marker via orthology, IEA based on Ngfr (Rno)
- rhoa.2 (ras homolog gene family, member A, gene 2): marker via orthology, IEA based on Rhoa (Rno)
- vegfb (vascular endothelial growth factor B): implicated via orthology, IEA based on Vegfa (Rno) | marker via orthology, IEA based on VEGFA (Hsa), Vegfa (Rno)
- adam17 (ADAM metallopeptidase domain 17): marker via orthology, IEA based on Adam17 (Rno)
- igf1 (insulin like growth factor 1): implicated via orthology, IEA based on IGF1 (Hsa)
- olig2 (oligodendrocyte lineage transcription factor 2): marker via orthology, IEA based on Olig2 (Rno)
- ctsc (cathepsin C): marker via orthology, IEA based on Ctsc (Rno)

Further genes annotated to more specific terms (13):
- serpinf1 (serpin peptidase inhibitor, clade F (alpha-2 antiplasmin, pigment epithelium derived factor), member 1)
- prf1.2 (perforin 1 gene 2)
- LOC100493140 (perforin-1)
- LOC100493300 (perforin-1)
- ifng (interferon gamma)
- LOC101732506 (perforin-1)
- trpc6 (transient receptor potential cation channel, subfamily C, member 6)
- LOC100489487 (perforin-1)
- slc6a4 (solute carrier family 6 (neurotransmitter transporter), member 4)
- prf1 (perforin 1)
- xilr2 (Ig-like receptor 2)
- xilr1 (Ig-like receptor 1)
- ren (renin)

Disease: encephalomyelitis
A general term indicating inflammation of the BRAIN and SPINAL CORD, often used to indicate an infectious process, but also applicable to a variety of autoimmune and toxic-metabolic conditions. There is significant overlap regarding the usage of this term and ENCEPHALITIS in the literature.
Identifier: DOID:640
Synonyms: encephalitis &/or myelitis; inflammatory encephalomyelitis; myeloencephalitis
Parent terms: is a central nervous system disease; is a Inflammation
Child terms with annotated genes: acute disseminated encephalomyelitis (3); chronic fatigue syndrome (16)
